Organism: Danio rerio
Source: Gene Ontology annotations
Aspect: molecular function
Evidence codes: IBA biological aspect of ancestor

Genes annotated directly (2):
- mindy1 (MINDY lysine 48 deubiquitinase 1): enables, IBA
- mindy2 (MINDY lysine 48 deubiquitinase 2): enables, IBA

GO term: cysteine-type carboxypeptidase activity
Catalysis of the hydrolysis of a single C-terminal amino acid residue from a polypeptide chain by a mechanism in which the sulfhydryl group of a cysteine residue at the active center acts as a nucleophile.
Identifier: GO:0016807
Parent terms: is a carboxypeptidase activity; is a cysteine-type exopeptidase activity
